Organism: Homo sapiens
Source: Alliance of Genome Resources disease annotations
Evidence codes: IAGP association of genotype and phenotype

Associated genes (1):
- EGFR (epidermal growth factor receptor): implicated, IAGP

Disease: neonatal nephrocutaneous inflammatory syndrome
An autoinflammatory disease characterized by intrauterine growth retardation and premature birth, fragile infection-prone skin, and nephromegaly with tubular dysfunction that has material basis in mutation in homozygous or compound heterozygous mutation in the EGFR gene on chromosome 7p11.
Identifier: DOID:0061191
Synonyms: neonatal inflammatory skin and bowel disease 2; NISBD2; NNCIS
Parent terms: is a autosomal recessive disease; is a autoinflammatory disease; is a myocarditis; is a Neonatal Inflammatory Skin and Bowel Disease
